Organism: Homo sapiens
Source: Enrichr library ARCHS4 Tissues
Set type: genes most highly and specifically expressed in a cell line or tissue across uniformly processed public RNA-seq samples
Resource: http://amp.pharm.mssm.edu/archs4

Genes (2316):
VSIG2 HOXB2 DUSP2 KIR2DS4 ABCC2 LIMK2 PGAP3 HPS6 COL10A1 OR52N4 PRR29 ZNF45 RASGRP2 ARRDC5 GZMM SLC39A13 CHPF2 F8A3 PYROXD2 KIR2DL1 PRSS30P ISM2 ZCCHC18 ABHD16B IFNLR1
ZNF597 ST6GALNAC6 SAMHD1 VCPKMT MATN1 GZMA QRSL1P3 ADORA2A PRR5 RASA3 CD27 XKR8 TNFRSF8 RTEL1-TNFRSF6B TMEM161A RELL2 TCP11L2 IRF7 TUT1 ANKAR ARFGAP1 JMJD7-PLA2G4B CD8A NFKB2 KCNK7
PLCH2 H2BC5 ZNF211 AZIN2 TUBB1 ZBED6 PCK2 EVC2 UTS2 GMEB2 TUBA3D ZNF683 FXYD7 WRAP73 KRABD3 RASGRF2 RLIMP1 CTAGE7P ADAMTS10 PRXL2B LAG3 STK16 LYPLA2 TRBV4-2 LENG1
IFIH1 ATP13A1 ACSL5 NAGLU SEPTIN9 PLEKHG3 MEN1 POMC RAB19 ZBTB17 PIK3IP1 ZNF767P TSHR MAP10 GPSM3 NT5C ANTXRL LMF2 ZNF236 TOR1B CTDSP1 PIP4K2C LYG1 ZBTB7B RETSAT
MRPL37P1 SLC25A25 IDUA LZTR1 IL7R CHCHD10 MST1 TRPV2 SNTB1 KLRA1P MSRB1 PORCN CCDC183 ZNF821 EVL ELK1 TRDV2 ISOC2 ADAT3 ZBTB6 HSPA1L TRBV9 GAA OXLD1 CD6
R3HDM4 ACAD11 TRIM62 DHX58 TRBV12-3 RLN3 FCRLB TRAV12-2 ARAP1 ZKSCAN4 GPX7 TKTL1 C2CD4D PIGO KLF12 ADAM15 EPHA1 MAP2K6 TRBV5-1 RAB20 TRIM51BP ZXDA ATG4A MTFP1 TRBV11-1
FAM153A SLC26A6 TCL1A B4GALT3 RNF138P1 CACNA2D2 LONRF3 H2AC21 GOLGA5P1 ARRDC2 RAB35 TMEM129 CDK3 PPP2R5B SLC33A2 STAT4 SHKBP1 PDF UGT3A1 ARAP2 ZBTB9 PLEKHN1 RPS6KA4 SAP25 PEBP1P3
KLHL22 COL4A4 SPATA2L PLCD1 SETP9 NEMP2 GIMAP6 MAML1 PLGLB1 SOCS1 FGFRL1 PLEKHA8P1 SERTAD3 TRBV12-5 OASL ZBTB1 SH3BP5L ZNF792 EMBP1 YRDC TRAF3 PNPLA2 RARG TSSK4 TRBV6-5
DLEU7 UBE2FP3 BFSP2 FAM209A DGKK FCMR CASP1 CXCR5 HDAC1 PEX10 POLE4 CASP1P2 BRMS1 RCBTB2 CPNE7 RGPD2 TRIM64B ZNF263 MAN2B1 SLC5A6 ZC3H3 TBC1D10C SCO2 IKBKG TXNIP
BCL2L12 PSMA2P1 PARP10 ANKMY1 DGKA WNT10B TACC3 MTRNR2L11 TRAV22 ZNF180 ATP5PDP4 SSBP4 S1PR4 AXIN2 LIM2 ZNF296 PLEKHF2 OTUD5 PCYOX1L BIK TRGC1 LARGE2 LMNTD2 TMEM204 GATA3
DAPK3 IGHV1-2 DUSP9 SLC46A3 TTC24 SMYD5 CD19 MAP3K1 PPP1R16B MTMR8 TNFRSF1B JUNB ABCA7 PIM2 GCSAM LPAR6 OTULINL SPOCK2 TRAV4 FGR PITPNM1 CUL9 OR10AH1P RAB11FIP1P1 FCN1
ETNK2 TRIM51EP ZNF837 SPX CD96 GYPC RRS1 WDR64 IL32 TRBV6-4 FAM53A OR13A1 APOM CSK FANCE SIAH2 TRBV10-1 KLF3 JMJD4 TRAV8-5 ELL CREBL2 COLQ PSMD10P1 TRBV7-7
KAT8 ATXN7L1 ATG9B TRBV3-2 CD2 PDK3 VPS51 ZNF354C TBC1D2 PLAAT4 TRBV14 FAM107B EPHB6 TARBP2 STK10 ABHD14B WDR81 TBC1D29P TRBV29-1 GRAP2 EME2 ESRRA SLC61A1 FOXO1 KAT14
WDCP ZNF17 ARHGAP10 VIPR1 ESPNP MOB3C SVIL2P CCDC71 MBLAC2 CXCR2P1 ACAP3 DTX2 MBOAT1 KTI12 FUOM GOLGA7B RASSF5 FAAHP1 SMARCD2 BET1P1 BAHD1 EEPD1 CTDP1 SLC12A4 STK17B
APOL3 B3GLCT YRDCP2 LRRC61 ARHGEF34P RFNG SMAD3 SHARPIN ANKRD30BL BLOC1S5-TXNDC5 ITPKB SMIM35 PARP16 SPIN2A GALT RNF166 RRP9 CDR2 SLC4A2 TRAV23DV6 CD79B ITGB7 BMAL1 NUTM2B ELF4
OGFR ZNF316 S100A12 FCHSD1 PRDM1 IGLV3-12 PLEKHF1 GNMT LY6G6E H4C2 LY6E ZAP70 GRID2IP TMEM160 CD52 ZNF646 FBXL15 KRR1P1 PLCG2 APOBEC3H ZBP1 SAMD3 EEFSEC GFER SKIC2
TSNARE1 FSBP PLPP6 TNFAIP3 NTAN1P2 THEM6 FASTK TNFSF8 GHRL TAB1 MAD1L1 RASGRP1 TRAJ1 HSD3B1 TRBC2 CSNK1G2 DGAT2 SLC26A1 MAP3K3 BCL9L SLC66A3 GPBAR1 ZNF575 SH3BP1 DOHH
ZFP36 ULK3 TRAV29DV5 DRD3 DIRC3 RELL1 TUBB8P1 ZNF800 TTC7A GPR18 IL17B ITIH1 CXXC1 MEOX1 CPT1B TMEM117 TBC1D4 PZP BORA LSM12P1 DYNLT2 ZHX2 ORM2 CLEC6A LRCH4
TRBV19 EDAR GNB1L IGLV9-49 SCYL1 ZNF749 FKBP8 H2AC20 YKT6 AGTRAP AWAT2 DUSP8P5 ELOVL1 THA1P PPP1R26P1 TRABD2A ZBTB24 ZNF512B UCP1 MTRNR2L8 DNAH8 TRIB3 H2BC9 TAF6L TYW2
TRAV1-2 DDX43P1 VWA8 GNLY MST1P2 OTOF IRF2BP1 RFPL2 ATXN7L3 POC1B-GALNT4 AP5Z1 PAOX RASSF7 FRAT2 LRRC37A15P FAM89B SSR4P1 SIGMAR1 CCR2 TRBV12-2 EFCAB8 AMBRA1 PHF1 ZBTB49 RXFP4
HDHD3 TESK2 TRDV1 PLBD1 TMEM131L TRAF6 NHLRC4 DCDC2B RNPEPL1 P2RY12 KLRC4-KLRK1 MRM1 TSC22D3 ADAMTS7P1 SEPTIN1 DNM1P47 NCF1 HUS1B TRAV13-2 FADD SNAPC2 GIMAP7 ARHGEF18 FASTKD5 CCR7
RUFY4 DGKQ PLCG1 RBL2 TMEM120A TRBV6-1 AIM2 PATL2 CCR3 USP35 ALOX5 LRRFIP1P1 ICOS TRBV6-7 MUL1 RNF32 DGCR2 MAP3K7CL ADHFE1 PI4K2B LINGO3 PLIN4 PIM3 CCR8 TRAV26-1
BTG1P1 KRT8P33 RNASET2 TRBV7-9 SLC29A2 CPSF1P1 TRAV6 LRRIQ3 ZNF239 HKDC1 PLD2 ERAP1 SEMA4B KCNQ1 RBM38 SAMSN1 STX10 FAS TRBV5-4 OCM SLC9A8 ZCWPW1 ANXA6 MC1R RDH14
INVS LGALS12 OR7E7P UFSP1 SYCP2 DTHD1 IL4R ZNF592 NLRX1 UNC119 FAM185BP RIPK1 MSX2P1 BIN1 F5 ESYT1 CRTC2 ZXDB TOP3B ARL4AP1 ZNF628 GZMH GIMAP1-GIMAP5 EML4 S100A8
KLRC4 DUS2 SLC2A6 LHPP ATP13A2 TRDC TMEM42 PLGLB2 IKBKE NMRK1 NRL MTRNR2L2 FGD3 TCF3P1 MPP7 DLGAP3 INO80B-WBP1 PDCD2 NIP7P3 GGT7 FAM89A COQ2 MVD SELENOO TEX21P
MGAT4A CD200R1 PIM1 FBXL16 H4C9 GP9 DOCK9 ZNF182 PCYT2 TRAV38-2DV8 TNIP2 CD40LG ETS1 ZBTB14 BCAS2P2 DUS3L GLYATL1B CRB3 PTPRCAP CLDND2 BNIP3P10 VAC14 MMP23B ICAM3 H2BC10
TMEM102 SLC12A7 METTL23 PTGES2 GCOM1 GRPEL2 TRAV24 SDHAF1 CPLANE2 ATG2A PSKH1 CCDC97 KDM7A ZNF137P TRDV3 TMEM191A STK17A SELP TMEM115 AMER1 DDX11L9 CATSPERH P2RY8 RPUSD1 ZNF600
XAB2 MCL1 MRGPRD CCNE1 LILRA1 EPB41 ALOX12B ZNF845 BAK1 MRPS31P4 PLEKHG6 TIMD4 ZDHHC16 MEI1 BLOC1S4 ACTL10 E4F1 BTN3A1 NR3C2 TNFRSF10D TGFBR2 F8A1 ORM1 CDPF1 NCF2
PPP4R1L ST6GALNAC2 TNIP1 CARNS1 TNFSF12 TNFAIP8 PIK3R4 SOAT2 PHRF1 SLC25A1 PRPS1P2 CORO1B OR52K3P TIFA USF1 IZUMO4 DDX31 SLC10A7 ACER2 LRP5L CD244 FCER2 FLNA NXT1 KLF11
MICB STK26 FBXO34 MYZAP NINJ2 HEATR9 SGSH IFITM1 CDKN1B PRR7 H2BC12L CRYGN CPTP TIAM1 CD1D SMCR8 CLCF1 H3C10 TREML1 GTF2H4 ESPN ST6GALNAC4 DOCK11 TMEM238 PTCH2
ZNF324 NBPF13P SERPINF2 AMIGO1 AEN ABCB8 LEF1 TRBV15 C1orf50 TAFAZZIN TRBV12-4 ZDHHC18 STAT1 TTC31 NDOR1 OGFOD2 PKD1P1 PABPC1P7 TDRKH MSX2 ZNF815P CYP2R1 DUXAP1 CYFIP2 SLC29A3
GPR75 SUFU AXIN1 TRAV41 NRTN PASK IL9RP3 PMEL CEMIP2 SESN2 TRBV11-3 MYBL1 TBC1D22B RTEL1 TMEM185B IGHV5-78 LLGL1 ZBTB32 PTPN22 TRBV18 RELB C1orf74 CITED2 RIC1 CILP
SARDH PLCL2 TRBV2 GPA33 RORA PEDS1-UBE2V1 GLIPR2 ATP6V1E2 ZNF79 PGP LMF1 ZNF398 SYTL3 ABTB1 PPP2R5A IER2 DTX2P1 RPL32P29 ZXDC FAM169A DCPS CHIC1 CDRT15 CAMK4 CCDC88C
SLC7A5P1 TATDN2P2 SIGIRR SMPD2 UPK3A SARS2 PIGCP1 SLFN14 GPRIN3 ARHGAP45 KDM4C SURF1 FCRLA TRAV8-4 ABCD2 RITA1 DNASE1L1 SOD1P3 AKAP8L ARHGEF5 SLAMF6 FLVCR2 CALCOCO1 WDR74 EML3
ZC3H12A AQP10 ATP6V0E2 DHX37 STMN3 ZNF775 CEACAMP3 KIR2DL3 SMG1P3 ABI3 H2BC18 ZNF862 OR2C3 SNED1 H2AC13 TRBV23-1 ZDHHC3 WNT8B JMJD7 GLYCTK PPM1M KIR3DL2 KBTBD8 NFATC1 TIGD7
IGSF8 TRMO RPL23AP64 ATXN1L WNT7A TRAV40 PVRIG OXSM FBXO41 TRAV8-6 LFNG FMO4 TOMM20P2 CMPK2 OVCA2 KIAA0040 GPR15 URB2 SENP3-EIF4A1 ENGASE TRGV9 IL16 INPP4A CACNA2D4 KRT73
TRAV18 PPP1R12C GIMAP4 ZNF784 BORCS8-MEF2B GFUS TYRO3P ALG12 TRGV4 NUTM2A HMGB3P32 DCAF15 HNRNPMP1 TRBC1 TMEM259 CHI3L2 PSAPL1 ASCL5 H4C6 TRAV25 ZNF658B ARHGAP30 EPPK1 TSPAN17 UBASH3A
MYLIP GLUD1P3 ZNF267 VOPP1 NCF1B LTB MTHFSD S100A9 TRBV5-5 CFP ARMC12 CLTB RGL4 CASZ1 PTK2B CLUHP3 ALOX12 CALHM2 METTL25 TRABD SLC37A1 RNPEP CYP2T1P H1-6 TLDC2
NCK2 FOXO4 DENND2D EDC4 SIRT7 TCEA3 HLA-C GPR34 APBA2 RHOT2 VILL MYO1G KIF4CP NUDT16L1 ZNF782 SLC2A4RG EPOR TSKS CASTOR1 SPHK2 TRGV3 SH2D2A H2BC17 TGFBI SEC14L1P1
ZNF354B EIF2AK3 THAP7 PWWP2B AMDHD2 TMEM191B MOGAT1 ZNF852 RPS3AP2 LYPD2 H3C13 NUDT4B OR1X5P TRAV36DV7 EPSTI1 ADPRM SPSB2 CARD17P RHOXF1P1 PRR12 ISG15 ITGAL ZBTB39 FOXO3B ADGRF3
GPR68 CD5 EBLN2 PACS1 ARHGAP27 TAF5L POLRMT LIPE OSM INTS9 H2AC7 NAT1 ZFP41 LTA DNHD1 STUB1 SH2B2 HSD17B8 SEL1L3 PNMA5 ADPRS TELO2 BRF2 ACAP1 ZNF48
PGAP6 PGGHG LAIR2 DOLK SRP54-AS1 SAC3D1 CXCL5 SLC27A3 FBXW5 SGMS1 TEX264 TRAV34 DIPK1A EHBP1L1 N4BP3 FIGNL2 TSSC4 RHBDL1 TAS2R14 ADAM19 TMEM256-PLSCR3 CHTF8 CMTM7 ZNF467 TRBV6-2
RMC1 MYCL SNRK POLR1E IGHV1-17 KLC2 TESK1 KRT2 AQP11 SLC5A10 GBP5 ACOT4 HAVCR1 PPP1R3D FHIP1B MID2 RIPK3 KDF1 CCDC22 SPRR2F CXCR6 SOX30 SUPT4H1 GTPBP6 SIRT6
RBM11 KLRB1 CHST7 RFESD MTRNR2L5 OR10G2 PXN CENPT CPA5 ARRDC1 SPIN3 EMD IL36A ZNF185 HDAC10 STIMATE SLC18B1 PPIHP1 TAF4B VNN2 CHST2 CCNQ TFE3 STAT5A ATP10A
KBTBD4 ZFYVE27 FYB1 RAVER1 KLRF1 MAL GLI4 IPPK YPEL2 DGAT2L7P MOGS CUZD1 PRB3 CTU2 FAM50A INTS5 TTC9 ZNF222 PFN1P6 GVINP1 TM7SF2 PPBP IKZF1 PPEF2 ADCK5
CEACAM21 TTC13 CSGALNACT1 PP2D1 ATAD3A ASH2LP1 PM20D1 ZNF287 PKHD1L1 IPCEF1 ZNF446 TRBV24OR9-2 CDC14A ENDOG ZBED2 ADAP1 FAM209B AGTPBP1 TBC1D25 ACADS RPP25L NRSN1 RORC KIZ RAB39B
UBAP1 RNF126 ESR1 ZBTB26 APH1A SH3TC1 BCL2 TPRG1 DTNB H2BC6 H3C12 FCRL6 TRAF1 GMIP IL2 PAICSP1 SIRPG ZFP69B H4C4 MAP3K6 E2F3P1 TSSK6 ANKRD31 OPRL1 RPS2P32
SPIN2B GIMAP5 ZNF551 SLAMF1 TRAV13-1 ARHGAP19 SIRPB1 MEGF6 GCNT4 TRIM21 TRBV7-2 ATXN7L2 TRAV2 IL2RG SAMD10 GRK2 DPEP2 PLA2G6 LCN8 OAS3 IGHV4-34 PIGV DHRS3 ZSCAN32 ZBTB22
ADGRE1 TRBV13 BCL11B MCUB TMEM229B PEX6 PIK3CD FDXR RRN3P2 CAPN15 IL23A PRF1 MMP25 ANTXRLP1 LAT ZNF511 TRIB2 TRBV20-1 MROH6 S100A10 CLPB PARP12 USP19 ENTPD6 SNAI3
TRAV30 LTK BFSP1 RFXAP H1-3 H3C7 ZBTB42 SLC16A13 SNPH NOD2 BUD13 BTG1 H2AC18 FTH1P22 NPEPL1 ELOCP19 KDM8 DPP4 CIMAP1B ZNF582 PTGDR TMCO6 DEXI TRAT1 DYRK2
LRRC14 DPH7 CX3CR1 CDC42SE1 SLC10A3 GRAP SCGB1C2 GGACT TDRD7 SCGB1C1 CRELD1 CXCR3 FBXL14 TAF5 PYHIN1 TEPSIN VSIG1 TGFBR3 TGM4 PNMA3 APBB3 EPB42 ALKBH8 OR2A7 SARAF
CLASRP YDJC KLF2 GLTPD2 B4GALT7 RASA2 ZFYVE19 CDH23 SPSB3 ADCK2 PHF19 CABP5 SNAPC4 DNAI2 SH2D1B NUAK2 ZNF692 SERPINA7 GALK1 RGS14 KCNK12 PCED1A TAF1C FBXO2 EXOC2
ZNF407 TRAF3IP3 ITPKC CRYBG3 CYP1B1 PITPNC1 TMEM63A FCHO1 PARD6A APLF PUSL1 H4C1 CNNM3 FAM78A NCR3 CEP85L TTLL13 TRBV25-1 NEURL4 ITGA6 OSBPL7 FBXL6 SYCE1L CMTM3 PEX16
CEP131 H2AC15 PHLDB3 TNFRSF10B FRG1CP STARD3 SAMTOR LPCAT1 PLCXD2 NAGA NCKIPSD RETREG3 ZFP69 H2BC21 IL4 LRRC8C RALGDS MOB2 RNF31 ST6GALNAC1 RAB43 TSPO2 HELQ WDR25 OR2A9P
ARSA ARHGEF19 CCDC134 TRBV1 TIGIT ZBTB40 FAM217A ADRB2 DYRK1B BBC3 DDX11L10 VN1R83P HGD ZNF324B TRBV30 NCF1C ZER1 UTF1 KRT18P7 LCK OR52P1 TRERF1 BANK1 RELT GPR174
POR MS4A1 S100A4 TYSND1 CTSH ALS2CL CHRNG MYC LCN10 KCTD7 RGS19 TMEM140 SBNO2 TRBV21-1 EEIG1 DHX34 SIGLEC20P ZNF217 TRBV7-8 LPAR2 RHEBL1 YJU2 CD72 LGR6 ZNF705EP
ABHD15 TIGD2 BTD TRMT61A TMIGD2 TYMP PMS2P3 ABHD17A TRBV5-6 H2BC11 RETREG1 CAPN14 IGHD CHCHD3P2 CBX3P2 CASP7 CLP1 NLRP6 BIVM-ERCC5 MBLAC1 PIEZO1 DEF6 NCBP2AS2 ABCD1 CCDC141
FRAT1 H2BC7 JADE2 IL18R1 SLC17A3 GPR25 ZNF81 BMF TRBV24-1 RIMBP3 ZBED10P OR2A1 ATP23 TAS1R3 REXO1 TRAV12-1 CEP72 TRBV10-2 PROCA1 CROCC2 PARP8 ZNF155 MTRNR2L1 LENEP TBX21
SELPLG KLHL14 H4C13 ZFYVE28 GABRR2 CHMP6 SLC35D2 ST6GAL1 H3C4 H4C11 CICP14 TPGS1 CR2 POLD1 GALNT12 H3C11 PANK4 SP140 SLC25A38 IGLV5-52 CARD11 LRFN1 CYTH1 EID3 PTDSS2
PTPN1 IGSF9B H2AC11 SLC44A2 TNK1 RIC8A GUCY2D MTM1 PF4 INTS15 HECTD3 TRAV10 PI4K2A TNNT3 WNT1 POLG SEMA4D LBH IL24 STK38 GIMAP1 SOWAHD MBOAT4 PPP1R3F TNFRSF10A
XKR6 CDCA4P4 KRTAP16-1 SLC8B1 OR7E38P TAFA1 NBEAL2 ADD3 CDYL2 FYN SLC38A10 SUN2 XKRX TP53I13 STX16-NPEPL1 MIB2 CD247 OR7E140P TRBV4-1 ZNF689 THEMIS2 PRADC1 RCE1 GADD45B BET1L
RNF25 MKNK2 ZFAND4 BTLA ZBTB2 LIMD2 NATD1 ZNF41 NENFP1 GRAPL MTHFD1P1 FAAP100 SIPA1 IMPDH1 FYCO1 PYGO2 NHERF1 JAKMIP1 PKIA PHB1P9 DHRS13 CDRT15P1 CCR9 TRAV35 GPR183
PROK1 KISS1R HEXIM2 ARID5A HERC5 CCM2 PRUNE1 TOMM40L ACOT8 INPPL1 ACCS EIF4E3 ZNF510 ZSCAN16 ZNF586 CCR12P ANKDD1B DOC2GP TMEM187 XBP1P1 PPP1R35 ISM1 FAM53B TCIRG1 CBR3
CTLA4 MSL3B CRYBG2 PDE3B DNAH1 FAAH2 RLN1 KRT18P39 FZR1 SKAP1 H2BC4 TRMT2B WASH2P NOD1 PSTPIP1 TMEM203 TNFRSF18 ABHD3 ZNF75D MIIP EGF TAS2R5 AGPAT2 ZNF485 KIR3DL1
THEM5 SACK1G SMG1P2 WDR53 FPGS DOK2 REEP6 KIR2DP1 SDF4 B3GALT4 CYLD TMED7-TICAM2 SGSM3 SUCLG2 CCDC107 UNC5CL LPAR5 TMC6 PRR5L UBL4A TRADD BCL2A1 BEND3P3 KCTD5 TRBV4-3
IL11RA CLIC3 GPR146 NME3 MAPK8IP3 GDPD5 TMEM244 ZNF416 ZNF879 UBTD1 S100A5 NDUFA3P1 SLC38A12 GZMK KLHL15 H4C16 CD3D RGS10 SPSB1 HIVEP2 TOM1 ACVR1C SLC35C1 SMAP2 LIPT2
DPP7 TNFRSF25 NSMCE3 DENND4B TENM1 MAP2K4P1 TBC1D10A SPTBN5 USP21 TRIM39 HTR3A PLEKHO2 PANX1 LRRC8D ALG10 SLC35G6 GFI1 TGFB1 TRAV39 OBSCN ARL4C PTGES3P1 DCP1B H2AC6 TRIM35
TRIM3 VPS18 ZSWIM3 ZNF668 BCL2L11 HAL TCF7 IL18RAP NDST2 TRAV26-2 ADGRG5 PRADC1P1 SLC25A15 CTU1 ZMYND19P1 PEX12 TTYH2 LILRB3 TBC1D2B NXT2 NAPRT TLR5 CCDC69 CACNA1I VPREB3
ZNF92 S100P YBEY TRAV8-1 TXNDC11 ZNF587B ASTE1 EHD1 DBH RARA TMEM234 MTRR H4C14 IGHEP2 MBNL3 PTP4A3 CACNA1H THEMIS CST7 PBX4 TBC1D14 ERP27 KPTN EFNA4 PLCB2
RGCC ADAMTSL5 TRAPPC10 TRAV21 TRAV27 SLFNL1 S1PR5 CDC42BPG NECAB3 SUSD3 LHX4 CBLL1 P2RY4 ZNF831 GUSBP9 ANKRD55 INPP5K IGLV3-13 NUTM2G NLRC3 PTPRJ HAGHL SFTPD FOXP3 SAMD9
TCAF2P1 DDX20 CXCR4 CLEC1B LDB1 P2RY10 TRGC2 TRPC4AP SMG8 TSR3 BATF OXNAD1 LPXN TC2N TNF ZGPAT SLCO4C1 TRAV16 ARHGAP4 STXBP2 ANTKMT ZNF174 TRBV3-1 IL27RA TNFRSF4
BNIP3P11 HLA-K ZNF212 GIMAP3P TRGV10 AKNA H3C1 TSSK3 WNT10A DUSP16 INTS1 KRT8P46 SLC52A2 TWF2 TRAV19 GCHFR IL10RA NLRC5 CBX7 NUDT4P2 SFRP5 FAM220CP CLEC4D EPHX2 ACTR5
S1PR1 PRKCQ RPS6KA1 COMTD1 RPL7AP10 CEP120 ZNF143 BTBD6 ACP4 AMMECR1 AMIGO2 ZNF319 KCTD17 SUSD4 CDKN2D LRRC32 TRIM32 TRBV6-3 ACTG1P14 TRAV5 PREB TRBV7-4 TRGV2 SAXO4 AKR1C7P
ASB7 RHOF H2AC8 CYB561D1 JAML GPR171 EGLN2 EDEM2 TAGAP PZP2P BBS9 TPK1 KCNA3 PIAS4 TRAV12-3 CD3E ZNF202 NUP210 RELA NAA80 HTR6 TRBJ1-3 ZNF550 SUV39H1 RNY4P13
CCDC102A PNPLA6 RAB11FIP5 TAS2R6P CTC1 ZNF699 ZNF204P IGLV3-9 AKR1D1P1 H2AC25 FBP1 LTB4R NADK TRIM34 ADPRH H2BC8 POFUT2 TRAV14DV4 GSDMD PGS1 H4C5 BTBD18 SPRTN HGH1 CMTR1
ARB2BP ZNF77 ZNF460 SMURF2P1 IKZF2 ZNF524 PLEKHB1 PROK2 TTC12 BORCS6 TMPRSS6 RPS16P5 PI16 PROZ PRMT7 AQP3 FCRL3 MSL3 OVGP1 SPATA20 ISG20 FAM229A FNDC11 LSR HERC6
PSMA8 GCH1 SACK1A H2AC4 PRKCH H2BC12 GPR150 BOLA1 INO80E LGALS2 RPP25 THAP8 ZNHIT2 JOSD2 DPH2 IL2RB SCML4 UNC93B1 TMEM164 PABIR1 KHNYN OAS2 SEC31B RIMBP3C GAPDHS
ADAM8 VPS16 DRC2 ZNF256 CD48 VANGL1 ASGR2 FBXL9P LAX1 GPATCH3 TSPAN18 CCR6 RNF43 DEDD2 CORO1A MFNG CEBPA PRL RHOBTB2 SLC16A11 MAML2 SIT1 CD101 TMEM71 NFKBIE
LDLRAP1 CITED4 HPCAL4 KRT17P8 NPIPB9 ATG16L1 CRIP1 ADA SLC16A5 TRBV6-8 STX11 STK11IP ZNF507 SLX9 SPON2 SCRN2 FAM218A HTATIP2 BLK ZNF408 H2BC20P EMP3 MSTO2P TRGV5P NRADDP
SSH3 NFATC2 ELAPOR2 DPEP3 TRBV28 KLHL11 CD4 TOR2A RNF169 ABHD8 FUT7 TRAC LIME1 GDF7 CSRNP1 TNFSF11 TUSC2 TMX2P1 CD79A HS1BP3 DUS1L PPP1R2P1 PLEC PRKCD TEX22
MED16 ZNF30 CELA1 TMUB1 EMB RHPN1 HHAT WDR24 CARD9 C1QTNF3-AMACR DUSP22 PF4V1 VAMP1 FARS2 TMPPE ARPC4-TTLL3 TXK ACTR1B PIP4P1 KRT18P31 FBF1 USP20 CTRL SLC7A10 TCAF1P1
MAF1 CCDC78 TRAV9-2 CRYZP1 PPP3CC ORMDL3 GRK6 LY6G6F ARHGEF1 TRBV27 ZNF76 CD28 TRAV3 WDR86 MTCO3P29 TRAV8-2 IGKV1-8 ZNF740 ZNF764 MINK1 TRAV8-3 FCRL1 ARG1 TMIE CELSR3
MMD TLR1 DSC1 LTB4R2 MAPK7 TRIM17 HELZ2 SMYD2 CEBPB CYTIP CYBA DENND1C ANXA9 TSEN54 EOMES LYPD3 SNX25 ZNF484 NODAL ANKRD61 NUTM2D CLECL1 TRMT2A MRPS18AP1 PRMT9
ZNF335 IL9R ARMC7 ZDHHC8 SGPP1 RNF113A H4C8 CRTC3 RAB37 FTH1P24 DLX4 HSF5 H2AC12 NT5C1B SLC75A1 RIGI ZBTB48 LY75-CD302 ZNF805 PTGER2 RESF1 TRANK1 MED26 ANKRD52 UBE2V2P3
SLC20A1P2 CYP4F35P HPGD AFP TRBV6-6 SDR42E2 ZNF227 ZNF581 RLN2 RASAL3 SIRT4 BTN3A3 HMGN4 TMEM150A LY9 SLC46A2 ADTRP GPR108 ZNF565 HAPLN3 NOP9 ITK LRRC45 PLEKHG4 WASH7P
SLC49A4 SH3GL1P3 FGFBP2 WDR88 HCG4P11 CDC34 CLYBL SWT1 SLC7A6 P2RX5 CMTM8 FLOT2 TOE1 GBP2 CYP24A1 IGHV1OR15-1 TNRC18P1 VSIR TMCO4 THAP11 RASSF3 CERS3 MPZL3 ANKRD18EP DAZL
H3C15 HLA-B ANO9 SH3GLB2 RSAD1 TATDN2 TRBV5-7 PIGHP1 DHRS12 TRGV5 ALX3 B3GNT9 SLC25A20 CLCN7 C9orf72 GIMAP8 H1-12P FAM231D MYD88 HIP1R PUDP CARMIL2 KRT1 ARHGEF3 TRAV1-1
PDZD4 FURIN SLC43A1 CHMP7 GPR160 SSTR3 CISH SH2D1A TICAM1 KLHL25 CYB561D2 GPR152 KIFC2 ZDHHC7 ITIH4 CD8B ABHD13 RAPGEF1 AP5B1 WASH5P CD3G PDCD1 DDX28 SLC41A1 ZNF304
GPAM ZNF890P SBF1 H3C14 ALOX5AP MCTS2 TRBV5-8 H2BC14 IGHV1-46 PTGER4 ZBTB5 TRBV7-6 TCL1B SLC9A9 PHC1P1 MTND4P15 SOCS3 TMEM243 HNRNPA1P49 KRT72 TRBV7-3 RBM15 CIMAP2 TRAV20 TJP3
STIMATE-MUSTN1 SCN4A CCDC61 REEP4 ITPR3 TRBV7-1 IGHVIII-2-1 PTCRA SPATA32 BCL3 PPCDC UBE2J2 ISY1-RAB43 MON1A CYMP CCR5 INTS6L LEMD2 PWP2 UPK3BP1 RPL34P17 CLPTM1 RCAN3 CDC25B PCNX3
CYP4F22 AKR7A2P1 GAPDHP42 NCLN KLHDC7B TRBV16 B3GALT6 GP5 TRAV17 RNF139 MARS2 ZNF80 REM2 AFG2B ZNF671 CDKL4 RAB40C PPAN-P2RY11 GGT1 NIFKP6 DRG2 PIK3R5 KLHL17 C1DP5 H3C6
CD7 AHNAK METTL18 ATG4D INSL3 DDX60 BRPF1 AGFG2 GPR55 MDFIC CCND3 SHISA5 FBXW4P1 AK4P4 NRN1L STN1 TMEM86A PBXIP1 NUDT18 BTN2A2 FBXO10 POPDC2 ATRIP ZMYND19 KDM6A
PCED1B ANXA2R TRGVA TRAV38-1 TAS2R31 SF3A2 MEF2B HIRA AK3P5 TRBV10-3 ARAF NFKBIL1 RPUSD2 NMUR1 IFNL3P1 APBB1

Gene set: BLOOD PBMC
